# 6-Thioguanine

Organism: Homo sapiens
Source: DSigDB
Evidence: text mining of abstracts

Genes named with it (8):
- ABCC4 (ATP binding cassette subfamily C member 4 (PEL blood group)): PMID 21803983, 22050052, 20855458, 24624911, 21590775, 25021847
- CNPY2 (canopy FGF signaling regulator 2): PMID 22252602, 22252602, 22825330, 21282358, 23040436
- CYP2C8 (cytochrome P450 family 2 subfamily C member 8): PMID 24284422, 23978487, 24524664, 24524664, 24524664
- EIF3C (eukaryotic translation initiation factor 3 subunit C): PMID 21182840, 22001673, 23769104, 22132961, 21798277, 20506532
- HPRT1 (hypoxanthine phosphoribosyltransferase 1): PMID 21151976, 23769104, 23555045, 21383199, 21381155
- MSH2 (mutS homolog 2): PMID 20025921, 20864418, 21205838, 19818066, 19818066, 21398635
- TPMT (thiopurine S-methyltransferase): PMID 21122571, 20595409, 20521035, 21793634, 22421815, 22594254
- XDH (xanthine dehydrogenase): PMID 20544508, 21323897, 20629710, 24523395, 22050052, 24624911
